GO term: cell junction
Species: Danio rerio
Database: Gene Ontology annotations
Description: A cellular component that forms a specialized region of connection between two or more cells, or between a cell and the extracellular matrix, or between two membrane-bound components of a cell, such as flagella.
Identifier: GO:0030054
Parent terms: is a cellular anatomical structure
Child terms with annotated genes: synapse (680); anchoring junction (360)
Aspect: cellular component
Further genes annotated only to more specific terms: 989
Evidence codes: IBA biological aspect of ancestor; IDA direct assay; IEA electronic annotation; IPI physical interaction; ISS sequence or structural similarity

Genes annotated directly (4):
- amotl2a (angiomotin like 2a): located in, IDA PMID:28842668
- ccdc88c (coiled-coil and HOOK domain protein 88C): located in, ISS
- clcn2b (chloride voltage-gated channel 2b): located in, IDA PMID:25236920; IPI with UniProtKB:Q14CZ8 PMID:25236920
- src (SRC proto-oncogene, non-receptor tyrosine kinase): located in, ISS

Genes annotated directly: is active in, IBA (9):
- kdf1b (keratinocyte differentiation factor 1b)
- kdf1a (keratinocyte differentiation factor 1a)
- eppk1 (epiplakin 1)
- si:dkey-6n21.12 (si:dkey-6n21.12)
- sptb (spectrin, beta, erythrocytic)
- arhgap21b (Rho GTPase activating protein 21b)
- sptan1 (spectrin alpha, non-erythrocytic 1)
- ptpn5 (protein tyrosine phosphatase non-receptor type 5)
- si:dkey-238i5.2 (si:dkey-238i5.2)

Genes annotated directly: located in, IEA (33):
add1, apc, caska, caskb, cdh28, cdh30, chrm1a, chrm2b, chrm3a, chrm3b, chrm4a, chrm4b, chrm5a, chrm5b, ctnnd2a, ctnnd2b, myo10l1, myo7aa, myo7bb, pard3aa, pard3ab, pard3bb, pcdh1a, pcdh1b, pcdh7a,
pcdh7b, pkp4, plekhh3, ptk2ba, si:busm1-71b9.3, xirp1, xirp2a, xirp2b
